Organism: Danio rerio
Source: FishEnrichr library Phenotype GeneRIF
Set type: genes linked to the term through PubMed papers that mention both

Genes (12):
cfap53, daw1, stk36, odad3, dnaaf4, foxj1a, pkd2, ninl, ift88, rer1, dzank1, drc4

Gene list: motile cilium assembly
